Disease: syndromic disease
Species: Homo sapiens
Database: GenCC gene-disease validity submissions
Identifier: MONDO:0002254

Genes (22):
- FAT1 (FAT atypical cadherin 1): strong (autosomal recessive, PanelApp Australia) PMID:30862798
- FBRSL1 (fibrosin like 1): strong (autosomal dominant, PanelApp Australia) PMID:32424618
- FEM1B (fem-1 homolog B): strong (autosomal dominant, PanelApp Australia) PMID:31036916 PMID:38465576
- GPKOW (G-patch domain and KOW motifs): strong (x-linked, PanelApp Australia) PMID:28612833
- LGR4 (leucine rich repeat containing G protein-coupled receptor 4): moderate (semidominant, PanelApp Australia) PMID:32493844 PMID:36538378
- MACROD2 (mono-ADP ribosylhydrolase 2): limited (autosomal dominant, PanelApp Australia) PMID:31055587
- MAP3K20 (mitogen-activated protein kinase kinase kinase 20): strong (autosomal dominant, PanelApp Australia) PMID:26755636 PMID:27816943
- MAX (MYC associated transcriptional regulator X): strong (autosomal dominant, PanelApp Australia) PMID:21685915 PMID:38141607
- MCM7 (minichromosome maintenance complex component 7): moderate (autosomal recessive, PanelApp Australia) PMID:33654309 PMID:34059554
- NFE2L1 (NFE2 like bZIP transcription factor 1): limited (autosomal dominant, PanelApp Australia) PMID:35112409
- NR2F2 (nuclear receptor subfamily 2 group F member 2): strong (autosomal dominant, PanelApp Australia) PMID:24702954 PMID:27363585
- PAN2 (poly(A) specific ribonuclease subunit PAN2): strong (autosomal recessive, PanelApp Australia) PMID:29620724 PMID:35304602
- PLXNB2 (plexin B2): strong (autosomal recessive, PanelApp Australia) PMID:38458752
- PROSER1 (proline and serine rich 1): limited (autosomal recessive, PanelApp Australia) PMID:35229282
- SH2B3 (SH2B adaptor protein 3): strong (autosomal recessive, PanelApp Australia) PMID:23908464 PMID:26457647
- SHROOM3 (shroom family member 3): moderate (autosomal recessive, PanelApp Australia) PMID:32621286
- TRAP1 (TNF receptor associated protein 1): strong (autosomal recessive, PanelApp Australia) PMID:24152966
- UBE2U (ubiquitin conjugating enzyme E2 U): limited (autosomal dominant, PanelApp Australia) PMID:33776059
- USP14 (ubiquitin specific peptidase 14): strong (autosomal recessive, PanelApp Australia) PMID:35066879 PMID:38469793
- YKT6 (YKT6 vesicular SNARE protein): moderate (autosomal recessive, PanelApp Australia) PMID:38522068
- ZAR1 (zygote arrest 1): limited (autosomal recessive, PanelApp Australia) PMID:12539046 PMID:29574422
- ZNF445 (zinc finger protein 445): limited (autosomal recessive, PanelApp Australia) PMID:30602440 PMID:30846001
